# Odontoma

Organism: Homo sapiens
Source: Enrichr library Rare Diseases AutoRIF Gene Lists
Set type: genes associated with a disease
Resource: https://amp.pharm.mssm.edu/geneshot/

Genes (85):
- MKI67 (marker of proliferation Ki-67)
- CD34 (CD34 molecule)
- KRT10 (keratin 10)
- PCNA (proliferating cell nuclear antigen)
- ADM (adrenomedullin)
- CPD (carboxypeptidase D)
- FAP (fibroblast activation protein alpha)
- STATH (statherin)
- STAR (steroidogenic acute regulatory protein)
- FGF1 (fibroblast growth factor 1)
- PDPN (podoplanin)
- KRT8 (keratin 8)
- CLCN7 (Cl-/H+ antiporter 7)
- SOX9 (SRY-box transcription factor 9)
- DMD (dystrophin)
- RECK (reversion inducing cysteine rich protein with kazal motifs)
- NPS (neuropeptide S)
- NMU (neuromedin U)
- DLX2 (distal-less homeobox 2)
- PITX2 (paired like homeodomain 2)
- KRT14 (keratin 14)
- CTNNB1 (catenin beta 1)
- GAN (gigaxonin)
- ACP5 (acid phosphatase 5, tartrate resistant)
- SRC (SRC proto-oncogene, non-receptor tyrosine kinase)
- AMBN (ameloblastin)
- KRT7 (keratin 7)
- SOX5 (SRY-box transcription factor 5)
- CD44 (CD44 molecule (IN blood group))
- TG (thyroglobulin)
- FGF3 (fibroblast growth factor 3)
- RUNX2 (RUNX family transcription factor 2)
- EDA (ectodysplasin A)
- POSTN (periostin)
- KL (klotho)
- MMP20 (matrix metallopeptidase 20)
- SOX2 (SRY-box transcription factor 2)
- SOX6 (SRY-box transcription factor 6)
- ADA (adenosine deaminase)
- PAX9 (paired box 9)
- SPARC (secreted protein acidic and cysteine rich)
- FGFR3 (fibroblast growth factor receptor 3)
- CCS (copper chaperone for superoxide dismutase)
- NES (nestin)
- MDK (midkine)
- MCAM (melanoma cell adhesion molecule)
- GFAP (glial fibrillary acidic protein)
- FGF4 (fibroblast growth factor 4)
- LHX8 (LIM homeobox 8)
- CEMP1 (cementum protein 1)
- FGF2 (fibroblast growth factor 2)
- BMP2 (bone morphogenetic protein 2)
- GJB3 (gap junction protein beta 3)
- KRT5 (keratin 5)
- AMTN (amelotin)
- IDE (insulin degrading enzyme)
- TERT (telomerase reverse transcriptase)
- DLX3 (distal-less homeobox 3)
- DSPP (dentin sialophosphoprotein)
- KIT (KIT proto-oncogene, receptor tyrosine kinase)
- FGFR2 (fibroblast growth factor receptor 2)
- ODAM (odontogenic, ameloblast associated)
- RHO (rhodopsin)
- AMELX (amelogenin X-linked)
- MGP (matrix Gla protein)
- KY (kyphoscoliosis peptidase)
- SRI (sorcin)
- GJB2 (gap junction protein beta 2)
- SPP1 (secreted phosphoprotein 1)
- GLA (galactosidase alpha)
- HPX (hemopexin)
- SOX10 (SRY-box transcription factor 10)
- REN (renin)
- ENAM (enamelin)
- PRKAR1A (protein kinase cAMP-dependent type I regulatory subunit alpha)
- CHRNB1 (cholinergic receptor nicotinic beta 1 subunit)
- MSX1 (msh homeobox 1)
- BCR (BCR activator of RhoGEF and GTPase)
- ARC (activity regulated cytoskeleton associated protein)
- TEK (TEK receptor tyrosine kinase)
- RIOX2 (ribosomal oxygenase 2)
- APC (APC regulator of Wnt signaling pathway)
- EFS (embryonal Fyn-associated substrate)
- DLX1 (distal-less homeobox 1)
- BAD (BCL2 associated agonist of cell death)
